18403781-Table1
Homo sapiens, Harmonizome dataset GeneSigDB Published Gene Signatures

Study: PMID:18403781
Link: http://genesigdb.org/genesigdb/signaturedetail.jsp?signatureId=18403781-Table1
Set type: PubMedID
Association: gene-PubMedID associations by PubMedID of publication reporting gene signature
Measurement: association by data aggregation

Genes (59):
ABCA3, ACOXL, ADAMTS4, ANKRD34B, ANKRD37, AREG, ASGR1, BCAT1, C17orf58, CCL2, CCL7, CHRDL2, CILP, CLDN10, COL24A1, CPM, CST8, CTH, CTSK, CYP4B1, DEPDC1, ELF5, FAM3B, FGFBP1, FGG,
FMO3, FXYD4, GABRP, GSTA2, GSTA3, IGF1, IGFBP3, IL6, LAMA1, LTBP2, MMP12, MORC1, MYH4, PBK, PC, PIMREG, PON1, PSCA, PTX3, RPTN, S100A14, S100G, SGPP2, SLC26A4, SLC39A2,
SLC5A12, SOCS3, TGFB1, TIMP1, TMPRSS4, TNC, TNFSF18, VNN1, ZDHHC18
